Organism: Homo sapiens
Source: MSigDB 2026.2.Hs, GO biological process

Members (6):
- HIP1 (huntingtin interacting protein 1)
- HIP1R (huntingtin interacting protein 1 related)
- LRP1 (LDL receptor related protein 1)
- MYOCD (myocardin)
- PTPN12 (protein tyrosine phosphatase non-receptor type 12)
- PTPN2 (protein tyrosine phosphatase non-receptor type 2)

Gene set: GOBP_REGULATION_OF_PLATELET_DERIVED_GROWTH_FACTOR_RECEPTOR_BETA_SIGNALING_PATHWAY
regulation of platelet-derived growth factor receptor-beta signaling pathway
Exact source: GO:2000586
